Organism: Caenorhabditis elegans
Source: Gene Ontology annotations
Aspect: molecular function
Evidence codes: IBA biological aspect of ancestor; IEA electronic annotation

Genes annotated directly (1):
- agl-1 (Glycogen debranching enzyme): enables, IEA; IBA

GO term: 4-alpha-glucanotransferase activity
Catalysis of the transfer of a segment of a (1->4)-alpha-D-glucan to a new 4-position in an acceptor, which may be glucose or (1->4)-alpha-D-glucan.
Identifier: GO:0004134
Parent terms: is a hexosyltransferase activity
